GO term: RNA surveillance
Species: Canis lupus familiaris
Database: Gene Ontology annotations
Description: A process that identifies and degrades defective or aberrant RNAs.
Identifier: GO:0071025
Synonyms: aberrant RNA catabolic process; RNA quality control
Parent terms: is a RNA catabolic process
Child terms with annotated genes: cytoplasmic RNA surveillance (2); nuclear RNA surveillance (34); tRNA surveillance (8)
Aspect: biological process
Evidence codes: IEA electronic annotation

Genes annotated directly (1):
- GTPBP1 (GTP binding protein 1): involved in, IEA

Further genes annotated to more specific terms (37):
A0A8I3N2N4, A0A8I3N326, A0A8I3N710, A0A8I3P2I6, A0A8I3Q0S2, DIS3, EXOSC10, EXOSC2, EXOSC3, EXOSC4, EXOSC5, EXOSC6, EXOSC7, EXOSC8, EXOSC9, INTS1, INTS11, INTS12, INTS13, INTS14, INTS15, INTS2, INTS3, INTS5, INTS7,
INTS8, INTS9, MAGOHB, MYEF2, PPP2CA, REXO2, SUPV3L1, SWT1, TRNT1, WDR82, ZC3H4, ZCCHC7
